Organism: Homo sapiens
Source: MSigDB 2026.2.Hs, GO biological process

Members (12):
AZU1, CREB3, CXCL12, CXCL8, IL16, NTF3, PGF, SCG2, VEGFA, VEGFB, VEGFC, VEGFD

Gene set: GOBP_INDUCTION_OF_POSITIVE_CHEMOTAXIS
induction of positive chemotaxis
Exact source: GO:0050930
